# RP11-552M11.4

Organism: Homo sapiens
Source: LncTarD

Positively regulated targets (1):
- ATF1 (activating transcription factor 1): Cervical cancer, ceRNA(miR-3941), tumorigenesis(+);cell proliferation(+);cell migration(+);cell invasion(+);apoptosis process(-); PMID 30790638

Negatively regulated targets (1):
- BRCA2 (BRCA2 DNA repair associated): Ovarian cancer, interact with mRNA, cell proliferation(+);cell migration(+);cell invasion(+); PMID 29478268
